# fructose metabolic process

Organism: Homo sapiens
Source: Harmonizome dataset GO Biological Process Annotations 2025
Set type: biological process
Association: gene-biological process associations from curated gene annotations
Measurement: association by literature curation

The chemical reactions and pathways involving fructose, the ketohexose arabino-2-hexulose. Fructose exists in a open chain form or as a ring compound. D-fructose is the sweetest of the sugars and is found free in a large number of fruits and honey. (Gene Ontology, GO_0006000)

Genes (8):
- ALDOC (aldolase, fructose-bisphosphate C)
- ALDOB (aldolase, fructose-bisphosphate B)
- LOC112694756 (uncharaterized LOC112694756)
- SORD (sorbitol dehydrogenase)
- FBP1 (fructose-bisphosphatase 1)
- PCNX4 (pecanex 4)
- AKR1B1 (aldo-keto reductase family 1 member B)
- KHK (ketohexokinase)

Link: http://amigo.geneontology.org/amigo/term/GO:0006000
